alpha-glucoside transmembrane transporter activity
Sus scrofa, Gene Ontology annotations

Enables the transfer of alpha-glucosides from one side of a membrane to the other. Alpha-glucosides are glycosides in which the sugar group is a glucose residue, and the anomeric carbon of the bond is in an alpha configuration.

Identifier: GO:0015151
Parent terms: is a glucoside transmembrane transporter activity
Aspect: molecular function
Evidence codes: IEA electronic annotation

Genes annotated directly (1):
- SLC5A1 (solute carrier family 5 member 1): enables, IEA
